# HP_ELEVATED_MATERNAL_CIRCULATING_ALPHA_FETOPROTEIN_CONCENTRATION

Organism: Homo sapiens
Source: MSigDB 2026.2.Hs, Human Phenotype Ontology

Elevated maternal circulating alpha-fetoprotein concentration. Increase in the levels of maternal serum alpha-fetoprotein levels during pregnancy. [PMID:32039804]

Members (6):
- PLEC (plectin)
- CRB2 (crumbs cell polarity complex component 2)
- OCRL (OCRL inositol polyphosphate-5-phosphatase)
- ITGA6 (integrin subunit alpha 6)
- RNF13 (ring finger protein 13)
- ITGB4 (integrin subunit beta 4)

Exact source: HP:0011432
